# 2-phosphoglycolate

Organism: Homo sapiens
Source: DSigDB
Evidence: text mining of abstracts

Genes named with it (1):
- HAVCR1 (hepatitis A virus cellular receptor 1): PMID 23560625, 20693693, 20481463, 22411500, 24825099, 24825099
